CHGB (Homo sapiens): relations recorded in MSigDB transcription factor motif sets

CHGB has its expression controlled by ATF1; ATF2; ATF3; CREB1; E4F1; JUN; PAX3; TFDP1.